Optic_cup
Homo sapiens, Enrichr library Jensen TISSUES

Set type: genes or proteins expressed in a tissue or cell type
Resource: http://tissues.jensenlab.org/

Genes (24):
- ABCA4 (ATP binding cassette subfamily A member 4)
- ALDH1A3 (aldehyde dehydrogenase 1 family member A3)
- ASB10 (ankyrin repeat and SOCS box containing 10)
- BMP4 (bone morphogenetic protein 4)
- DDX39A (DExD-box helicase 39A)
- LHX2 (LIM homeobox 2)
- MAB21L2 (mab-21 like 2)
- MITF (melanocyte inducing transcription factor)
- PAX2 (paired box 2)
- PAX6 (paired box 6)
- RBP3 (retinol binding protein 3)
- REEP6 (receptor accessory protein 6)
- RHO (rhodopsin)
- RNPEP (arginyl aminopeptidase)
- RPE65 (retinoid isomerohydrolase RPE65)
- SHH (sonic hedgehog signaling molecule)
- SHISA2 (shisa family member 2)
- SIX3 (SIX homeobox 3)
- TBX2 (T-box transcription factor 2)
- TBX5 (T-box transcription factor 5)
- VAX1 (ventral anterior homeobox 1)
- VAX2 (ventral anterior homeobox 2)
- VSX2 (visual system homeobox 2)
- WNT2B (Wnt family member 2B)
